Organism: Homo sapiens
Source: GTRD 20.06 (part 2 of 6)
Method: at least one ChIP-seq meta-cluster of the factor in the promoter, -1000 to +100 bp from the transcription start site

Bound genes, continued:
RPL7AP26, COL25A1-DT, SHARPIN, CFLAR, ENSG00000200084, FCHO1, DMPK, LILRB2, RPSAP65, ADAMTS12, TMEM161A, MIR1-1HG, DNAAF1, PSCA, KIAA1671, CFAP221, ENSG00000235813, HELQ, NCS1, ENSG00000228506, RBM27, DDX23, LOC100130612, FRG1HP, SLX4,
TCEAL8, LINC02706, ENSG00000267188, NMRK1, GID8, TOP3B, GAN, UBA6, CDCA7, TRAK1, GYS1, ENSG00000115239, APRT, LINC01970, ROBO1, LINC01460, LOC124907725, ENSG00000225675, CYP27C1, NCBP2, PINK1, EIF2AK3-AS1, EEF1AKMT1, ZNF444, SLC35G2,
DNAJC2, EFCAB14, ACTN3, MBD3L1, RNA5SP21, RCOR2, ENSG00000262304, ENSG00000263963, PLCB1-IT1, ENSG00000225760, ENSG00000224579, ENSG00000272645, WDR74, AC092120.1, ZNF227, ENSG00000232096, AL122125.1, TMEM108, COL7A1, GRINA, AL117332.1, CYCSP55, ECEL1P2, CSTF3, ADAT2,
GSK3B, KLHDC1, ENSG00000234233, DMAP1, JAZF1, LAMTOR2, LOC124903750, TINF2, STX16-NPEPL1, ENSG00000259370, ITPR2, CGB7, CRYBG1, SCGB1C1, SF3B6, SNHG15, ZNF496, PCBP3, STT3A-AS1, NSL1, TNRC6C, ENSG00000240429, PPP1R1B, UBE2V1, ACADSB,
VLDLR, SMARCD2, LATS1, ENSG00000256594, ZNF606, SCN4B, LUZP1, PDE4DIPP6, AP001160.2, GALNT16, ENSG00000271099, RNF13, LOC107986837, SEL1L2, CLCN2, CHRNB2, SLC29A3, TBC1D23, ENSG00000232482, GSR, AC103724.3, MBTPS1, ALKBH3-AS1, TTC12, POLR2J,
TOP2A, FZR1, FOXF1, PHLDA1, AC026803.2, ENSG00000234350, CIB2, GRP, GUSBP11, ENSG00000263627, IRF7, ZNF207, IGFL4, ZNF30, ENSG00000159247, SMIM19, ENSG00000232202, H2BC6, ADAMTS16-DT, SNORD43, LRRC2, PPP1R21, LETR1, NSUN5, RPL36,
FIGNL2-DT, CTF1, LPIN2, ENSG00000257953, ENSG00000257488, ENSG00000254348, ABRAXAS1, MAPK7, EED, AMMECR1, EDEM1, TAMM41, RNVU1-6, SYPL2, PTF1A, SERBP1, HPS4, ATXN10, NABP1, AL772337.2, ENSG00000230201, HIPK1, ENSG00000263884, AL023806.1, SPDYC,
SPRYD3, TMED6, STUB1-DT, HPSE2, PSMD14, KRT78, SPSB1, GGT5, PKNOX1, CLDN12, IGSF11, MRC2, MIR661, NOP53, WASF2, ZNF416, FOXD1, KDM1A, SRR, YY1AP1, LOC122526780, DND1, SAR1B, NSUN4, RUSC1,
ABCC13, AC087276.2, CASZ1, H3P36, RNU4ATAC11P, SSR4, NDRG1, GTF3C2-AS2, SH2D2A, HAR1B, CDKN2C, AP000777.1, RAB6B, ARID5B, CYTOR, AR, PLEKHA2, ARHGEF2, STAT4-AS1, PKIB, MAFA, GORASP2, HMGN4, PDS5A, MIR4265,
PLXNA4, RPL26L1, SEPTIN1, POU4F2, AFF4, TOR1A, ENSG00000278860, ACAD9, MTF2, TOB1-AS1, ZC3H10, HSF2BP, OLFML2B, PRR15, AC005779.2, ATP1A1-AS1, GSTK1, STK25, ZNF845, RUVBL2, SREBF2, ENSG00000236504, COL5A1, FLOT2, SLC1A6,
XIAP, DMRT3, ENSG00000228015, AP4E1, NSUN3, FXYD2, DENND11, EDF1, CIBAR1, AC104985.2, BEST1, ENSG00000265799, FBXO9, EIF3J, C22orf39, IRX3, NEO1, XYLB, CCDC159, AHCYL2, SNRNP48, CELF4, UPF3A, PROSER2, PARS2,
AC005901.1, ENSG00000248503, MORF4L1, FAM241A, AL157392.3, HILPDA, ENSG00000271980, RPL7P29, ASB4, CLIC1, POLR2G, TIMM17A, AC130343.2, ZIC2, SOX2, ENSG00000250507, NXN, ENSG00000270897, DNAH6, TSEN34, DCTN6, ZNF507, PIK3R3, FSTL4, ENSG00000245059,
CYP2U1, ZBTB12, SUN1, DPEP2, EPS15-AS1, ZNF322, ASPDH, ELAC1, PPIC, SLC35A2, MPDU1-AS1, RPL32P27, HEATR1, PACS2, TRPT1, C16orf86, ADAM12, ADAMTS2, C16orf89, HIPK3, ENSG00000283234, MBOAT1, PLCB4, MIR4632, USP9X,
BEAN1, ENSG00000248278, ENSG00000234699, MFNG, LSMEM2, RPN2, C1orf54, NR4A1, DNAJC25, UBL3, ENSG00000133961, CFAP69, PDF, CCDC38, SHOX2, PTPN23-DT, NUP153, ALOX12P2, KAT6B, GLUD1P3, PDCD11, MIR2276, DNAH11, RN7SL525P, ENSG00000272502,
EGR1, CENPA, TOX2, ENSG00000214330, GTSE1-DT, ENSG00000228340, ENSG00000279393, TRIM56, ENSG00000250622, VPS45, TUBGCP3, DNMT1, HTT-AS, ENSG00000248161, GLUL, MEIS1, SEMG2, ENSG00000204183, WASH3P, AC233992.1, ABHD18, SH3RF1, ELOVL7, HACD3, ZNF497,
LRRC34, NFKBID, ENSG00000251151, MIR8078, RHBDD2, POLR2J3-UPK3BL2, GZF1, NUCLEOLIN, ARMH3, AL355075.3, AGA, MTRES1, B4GALNT3, MT-RNR1, MT1F, NUP93, H2AZ2-DT, RHOBTB2, PTS, TRIB3, ENSG00000234261, SNED1, RAB5A, AC073957.1, LHFPL5,
OTUD4, ZNF850, CX3CL1, TRIM9, TAX1BP1, SMC1A, ITPKC, CYP24A1, SIAH1, RSAD1, ENSG00000257384, KIF2A, AC005330.1, LRRC17, LOC124904542, SRRT, USP31, ENSG00000276673, SHANK2, HEXA-AS1, FRS2, TALDO1, ENSG00000253125, DNAL1, SUSD6,
SLC25A4, EIF1B, ENSG00000279641, TXNDC16, AGMO, RBPJ, SKA2, MIR96, PARP9, CDC20B, ENSG00000279708, ENSG00000269403, LOC124901048, ANAPC2, AC137579.1, CRTC3-AS1, ADAMTS17, DPY19L3-DT, FKBP8, TENM3, LOC100507562, PPM1K, C1orf220, MARCHF10-DT, SLC12A5,
CHRAC1, SACK1F, AL355112.1, ENPP4, TMEM9B, PRSS53, AC012508.1, L2HGDH, ADAM11, VWA8-AS1, DAB1, ENSG00000261832, CCDC87, SMTN, PRLR, HTD2, EXOC1L, CFAP58, SP9, ITGA4, GPCPD1, Z94721.1, TRAPPC8, HNRNPL, SLC35F3,
ENSG00000280435, AP001330.1, SDCBP2-AS1, AC022613.2, ITGB6, POU2F3, CUL9, MYG1-AS1, TMEM87A, ENSG00000253698, MAFF, AIF1L, TPRA1, RINT1, LOC100506235, DIP2B, PLCL2, IL12A-AS1, CCNT2, SLC22A5, POLR2H, HCFC1, CTNNB1, EIF4G2, CLN8-AS1,
RESF1, LINC01353, SCFD1, HIKESHI, ALS2, ENSG00000267191, ENSG00000249846, SPG11, CLDN6, GAS2, ENSG00000282836, CLDN19, CSGALNACT2-DT, PRANCR, ECHDC1, MAGOH, MYL6, CCDC24, H2AC7, LGALS7, HAUS5-DT, ADGRG1, ENSG00000253917, ADAMTS9-AS2, SNORA26,
GUK1, SMARCA5, SPNS3, ITPKA, HCN3, PEG10, HSPBP1, COX4I1, NONO, ENSG00000267140, NKAIN2, ENSG00000256448, PRCP, ENSG00000197912, ENSG00000269139, AL133551.1, DAB2, PARP6, LCAT, SLC25A15, ENSG00000283528, SIL1, ZNF211, BTRC, EVA1C,
ONECUT2, GIPC3, PDZD11, FKBP9, TMEM164, AC018761.2, ENSG00000273341, ENSG00000166848, EFCAB6-DT, AZGP1P2, NOC3L, BFSP1, PTPN12, ACHE, PDLIM2, NSUN6, ENSG00000235361, ENSG00000224616, NFKBIB, CEP20, AC084018.2, SLC4A3, KDR, FGFBP3, CCDC57,
AC069213.1, TTC23L-AS1, SNRNP200, ENSG00000259652, SELENOOLP, ENSG00000232912, MMEL1, ENSG00000245156, LINC01730, ENSG00000235013, ITPRIP, AC138393.3, MT-ND1, RNU6-307P, ENSG00000176700, ALG8, BCRP8, DHRS13, LRRC42, STMND1, FADS1, CCDC146, PROCA1, ENSG00000272057, FOXA3,
AL139384.2, LSP1, AC007881.3, TCFL5, SLC19A3, GPATCH4, CEP57, PEDS1, XPO7, HSP90AB1, RAP2C, ENSG00000215067, ENSG00000231916, ZNHIT2, PDLIM4, RIPPLY1, ENSG00000261416, NHEJ1, SALL2, ENSG00000159239, ENSG00000169093, PRPS2, ABHD14A, LRRC61, ZFAND2A,
PRICKLE2, UBN2, TMEM231, AC142472.1, ENSG00000261553, P2RX5, ACSF2, WNT4, FBXO33, AC108448.1, TBC1D12, LOC124903523, TRIQK, CDK6-AS1, COMMD10, RNF157, CLEC4G, PGGT1B, BRD9P1, USP13, FBXL5, ZSWIM9, ENSG00000273025, RANGAP1, NR4A2,
SULF1, AL132857.1, ZNF521, PCNA, OST4, ZFX-AS1, JMJD6, SIM2, ALG5, TMEM234, SORT1, HDHD2, RAB36, LOC105371430, RPL5P22, HIF1AN, POLR2E, SC5D, Y_RNA, SNU13, BACC1, PSEN2, THBS3, SLC25A38, CAPZA1,
ARMCX6, WDR70, TSPEAR-AS1, MMP23B, APBB1, TMEM128, DANT2, PAIP2, ENSG00000184012, SUPT7L, SH3KBP1, WDR41, DHCR7-DT, RASGEF1A, AP001596.1, MAP4, CENPS, IGLVV-66, LOC102724087, LOC100288637, DHX33, ARFGAP3, DCLRE1A, SEC22B, ZNF516-AS1,
AL590133.1, INPP5F, RN7SL364P, ENSG00000273356, AL354892.3, CCDC91, BLZF1, IDE, BCKDK, KNSTRN, METTL13, JADE2, AL353771.1, ENSG00000257921, DNAI7, MAP2K6, ARID4B, PPIF, AL662884.1, DEGS1, CNPPD1, SMAP1, SCARNA16, RAD1, RDH14,
LOC102723566, ENSG00000224167, CFAP157, ENSG00000255730, C6orf118, ZNF256, ZNF445, PPP2R3A, PLEKHO1, PRPSAP2, ST20-MTHFS, TTC17, TSPAN31, ST7L, TTC3, AL021578.1, PIM3, LOC107984948, USP12, TSHZ3, SAMD15, DBF4B, IQSEC1, AC090409.1, ZNF548,
SYTL1, NUP133, HTR7P1, HOXA9, MMS22L, RPL31P38, ENSG00000267144, CSDC2, TSLP, WDSUB1, ROGDI, HSD52, CKS1B, KNOP1, MIR3196, BIRC5, ENSG00000232298, TRGV9, ZNF438, LDHD, RAP2C-AS1, RPL13, CYB5R4, AC016773.1, TMEM86A,
LRRTM2, TAF1B, ENSG00000260441, F5, DUS4L, DIRAS2, POLL, AC011466.1, ATP5PF, SAMD5, AC011500.3, SIAE, SEMA3C, EDC4, RAI2, LRRC59, LINC01307, ENSG00000151611, SEPTIN4-AS1, HSPB6, GPD2, ZNF549, FUT3, KLK4, DNASE2,
MIR4757, AC131159.1, ENSG00000271855, ARAP3, TRMT1, HEY2, PLEKHG2, MIR7974, SLC1A4, CAMK2N2, IL27, FGGY, PLLP, ENSG00000279140, SMARCAL1, KIFBP, AC104389.5, SORCS1, MIR615, EXOC3L1, NUP50, ENSG00000280211, ITGB5, AEBP2, AC087222.1,
ENSG00000270504, AMDHD1, ENSG00000246560, BATF3, PPP1R16A, RFX4, FLJ33534, FAM76A, COX17, FAM227B, PGBD2, DTX3L, HIBCH, ASNSD1, GTF3C4, LOC646665, PRPH, PDZD2, IKZF5, HPD, C19orf53, CHILL1, CNPY2, LRRC8D, SNRPA1-DT,
TICAM1, SMARCA2, ARL4C, CDC42BPA, NTAN1, VPS9D1, HERC5, AL121985.1, PRPF18, PSMC5, RASGRF2, LINC01852, NR2F1, PAK1, HDAC10, OCLN, MIR130AHG, TJP3, NXPH1, ADCYAP1R1, MRO, PTK2B, RIOK1, WLS, USP37,
PLCXD1, BANP, KIF21A, ENSG00000224157, CERS2, TAC3, SNRNP70, NPAS3, MEIS2, ENSG00000116957, LINC01843, TINAGL1, NDOR1, IL2RB, ENSG00000168746, UBR5, SNIP1, BAHD1, PIWIL3, SH3BP5L, NOP14, ENSG00000274269, CCDC3, ENSG00000230530, TCIRG1,
ZDHHC6, SRSF3, ENSG00000229931, NCOA5, UBTD2, PCDH8, PTHLH, MARVELD3, TPK1, AC068051.1, AC116025.2, GORAB-AS1, PCBP4, GALNTL5, ZNF408, ABHD13, MCMBP, RNVU1-4, LRRC8B, CEP44, SFR1, ZNF536, MAGI1, MMD, CNOT6L,
FABP3, APTR, ATP2A1, LRRC37A17P, GNE, PLEKHH1, NSUN2, NOG, RAD9B, SOD2, POLR2I, VGLL4, OR5H5P, ZBTB21, KCNJ12, DIP2C, LHFPL6, SAXO2, ARHGEF39, CTSD, MIR1915HG, KDM4F, CRX, LOXL4, MAP3K9,
DUSP13B, ENSG00000238132, ENSG00000277968, D2HGDH, RTRAF, HMCN2, H2AC13, AL117335.1, SP3, BX284668.6, TMEM183A, PFKFB4, CFAP300, DYRK4, TANGO2, DEMA1, CFAP57, VWDE, AP001970.1, EEF1A1P4, ATP2A2, ARNT2-DT, ENSG00000254635, RNF182, CYREN,
RIDA, ZNF251, LRP12, MIRLET7I, CD63, LOC124903883, TTC21A, EPHB6, CHD7, PLCG1-AS1, EPB41L4B, ENSG00000280222, TRADD, MRPL39, LINC01833, LCN9, DHX15, PEX16, CPOX, OTOF, RNF216P1, MIR132, SERPINE2, IGF1R, BTBD6,
CPED1, MYBPHL, C22orf23, ENSG00000238290, ENSG00000237786, ENSG00000239569, PDZK1, AC007375.3, ALX1, TMEM268, GMPPA, CYCS, RBFOX2, SPG21, GDF5, MIR4795, ATF7, TMEM51, ATP5F1A, ENSG00000259080, SLC48A1, RNU6-554P, LOC101929270, CACNG7, EPHA8,
PTTG1IP, KCNK7, SMPDL3B, ZNF470, CDK4, ALPP, LACTB2, ZNF271P, LOC124900198, PUDP, ATL1, CMTM4, AC091271.1, SLC30A6, LINC02226, ZEB1, SESN3, ODAD3, APC, PTPRR, TRIM24, ENKD1, SVIL-AS1, IFIT1, ANKFN1,
CABP7-DT, MTA2, ENSG00000272556, CLCN7, FBXO28, JMY, SRRM1, FDX2, FOXD3-AS1, RUFY2, RABAC1, MED18, CCDC74B, SNX30, ZHX1-C8orf76, RAB19, KCNV1, MAP3K8, ZNF8, AC124067.1, PGAM1, POLR3C, RHBDF2, SEMA4D, PYCARD-AS1,
ATP6V0A2, NKAIN1, LINC02470, TIMM22, MIR200B, TRIM44, RABGEF1, BUD23, ACSL3, SLC5A4-AS1, FANK1-AS1, ELOC, OR10AE3P, LINC01600, ENSG00000282199, ABI2, CSMD2, TMEM35B, OGDH, MPI, ONECUT1, NCBP1, CAPN2, ENSG00000239641, TMEM132A,
PIK3CD-AS2, CYSTM1, NUAK2, EFTUD2, HSF2, PLA2G15, C10orf62, BMPR1A, ENSG00000270412, TPRXL, NOB1, FAM169BP, LINC01356, ENSG00000260403, CNKSR2, LOC124904544, ORC4, CLN8, SMIM1, GFM1, LIN28B, RPL37AP9, FAM41C, ADGRB3, SEC22A,
CNOT10, EIPR1, ENSG00000273654, ENSG00000231294, GPX3, ZNF655, LOC100421775, LOC101928525, NRG2, DNAJB5, PCNX1, ENSG00000214439, OXSR1, ENSG00000267986, ZNF337, ELL, NXPH3, NR0B2, UGDH-AS1, RIMBP3, AC104187.1, APOBEC3B, COQ4, ENSG00000213735, CSE1L-DT,
LOC101929609, ENSG00000273784, IGFN1, RN7SL774P, C12orf76, VPS33A, LINC00523, SAMD14, CBL, ERBB4, PCED1B, ENSG00000237453, SLC35F2, BLOC1S5, AIFM2, RAB5IF, CBLL1-AS1, RASSF1-AS1, PHKA2, AC022535.1, ENSG00000158169, DRD3, IL17REL, ENSG00000223508, ZYG11B,
RNVU1-23, DIPK1A, TFCP2, CUX2, TMEM167B, VMA12, GTPBP3, U62317.1, ATP5MC2, RAP1B, ENSG00000235910, CISH, SLC10A3, ENTPD4, DUSP18, HOMER2, PDE3A, AL135905.1, ZNF853, LINC01300, CILP2, DOCK11, TIGD3, ENSG00000272679, FBXO5,
RALB, CLTB, ENSG00000228477, TRIM39, HOMER1, MACO1, CYP2W1, PVALEF, SEC11A, C10orf143, RPP38-DT, HSCB, SMIM26, RRM2B, ENSG00000258957, TOGARAM1, TANC1, KCTD1, FAM199X, SNTG2, NFE2L1, AC006213.2, PIGT, SLC52A2, ENSG00000258457,
AC004233.3, ENSG00000064489, SSU72, HS6ST2, RAMP1, BBOX1-AS1, PSMD1, CACTIN-AS1, ENSG00000280417, IRGC, H2AZ1, HMSD, SRRD, KCNJ9, LINC02749, PDPK1, SIAH2, AKAP8, ITGB2, TAT-AS1, AC008764.7, ENSG00000253852, ZKSCAN1, AC004471.1, AC024614.4,
AL137802.2, XTBD1, ENSG00000260742, ENPP1, MYO5B, TGFBR1, RPA3, ACSL1, STAG3L4, MITF, SPINK9, SREK1IP1, DCTN6-DT, MTCP1, AC128687.2, ENSG00000271437, ZNF511-PRAP1, ENSG00000247735, DRG1, EDA, EMX2, ABLIM2, H4C1, SIPA1L1, AQP7,
PVT1, SMCO4, ENSG00000273167, AFTPH, SPIRE2, XBP1, WDFY3, RPSAP54, ENSG00000259424, DGKG, INCENP, GRID1-AS2, CCDC74BP1, ENSG00000267282, HCAR1, TRAC, SKI, ENSG00000233203, AL512625.2, DYM, SLC3A2, ITGA9, MIR153-1, IFI30, KRT18P12,
CYTH3, NHERF2, MIR3074, HDGF, TMEM64, ENSG00000277782, ITK, FLAD1, SLC25A3, RPS6KC1, SETX, AC010913.1, WSCD1, RNFT1-DT, LIX1, AC120024.1, ENSG00000254706, C15orf32, IFNGR1, PTGES3, PPP2R5B, IER3, MTA1, TMEM60, HERC4,
RECQL5, ENSG00000188280, KAT2A, LOC101929488, TAF3, ZNF394, MIER2, AGFG2, LNP1, MANEA, SMIM32, GLIPR1L1, ENSG00000255390, ARMCX4, PSMG3, LARS2, PAXBP1-AS1, CTPS2, AC023137.1, STRADB, CRYBG3, NLRX1, PDCD4, HELZ2, MIR135B,
DCDC2, RYR3, ATG9A, PDK2, CD59, SLC17A5, TPST2, MARCHF9, ENSG00000266824, SEPTIN2, SAMD11, OCIAD1, TBXT, PRND, CACNA1H, CDH4, EIF2AK4, ENSG00000238045, PPM1B, FKBP11, ICAM4-AS1, SERPINB8, ENSG00000236617, MIR5700, ZKSCAN8,
KLC2, LINC02579, PSMC3, ENSG00000260342, RBM26, HLA-DPB1, TBCCD1, MFSD6, ZBTB35, USP51, RPL12P3, AK1, TMEM263, MAOA, RMDN3, GLTPD2, AEN, B3GALT5, AP001626.1, ENSG00000253582, MIR5008, ZFP62, GFM2, TMEM265, PRPF8,
HSPA5, CCDC163, ATXN1L, SHMT2, KCTD2, MNX1, CHRDL1, LOC124903398, MAP3K4, AKAP13, MRPL41, MIR4322, SYK, ZSCAN22, AL137856.1, PPARGC1A, TIMP4, AC068234.3, EXO5, TLN1, LGALS3BP, HASPIN, GNL1, PEX5, LSM2,
ANKRD16, RPL23, ENSG00000266910, TTL, CCDC33-AS1, ACTRT2, LINC01409, BZW1, TCF4-AS1, SARM1, TMEM94, PAX1, CABP1, TENT4A, B3GNT2, AC004522.3, ENSG00000257327, TRAPPC14, CAT, SNORD54, LOC124900430, NDUFS3, ELOA-AS1, HMGCS1, ZNF324,
ENSG00000272146, CMC1, MBTD1, AC006148.1, ENSG00000277142, DEF6, LOC124900414, AP001160.3, CAMK1, GPAT4, SKOR2, RIBC1, SLC44A3-AS1, COA1, FGF11, SCAMP2, SCARF2, UBL4A, LIPH, SNORD38A, TAF7, BCL2L2-PABPN1, LINC01508, LINC00612, SDCCAG8,
LOC105370024, ENSG00000228624, PDGFD, CDCP1, GDPD1, COPS8-DT, KHDC1, ZFYVE9, ZNF561-AS1, IDH3B, YWHAG, MAP3K11, CLINT1, RIOK3, PEX5L, ZNF780B, AC005392.3, RNF227, PRSS8, GPM6B, ENSG00000256007, ENSG00000251161, RAP1GDS1, NFATC3, GAS2L3,
MAP2K1, HACD1, DTWD1, SPCS3, ZNF543, ENSG00000215447, CA15P1, LIAS, RCN2, FOXC1, DHRS12, MIR1538, GMNN, ERO1B, FAM86KP, TAFA2, LOC105373496, TAB3, TMEM91, AC122138.1, B4GAT1, DLGAP3, NTMT1, C1QTNF2, MTFR2,
ADI1, SAMD4B, AL160313.1, ENSG00000188223, CLSTN3, KLHL7, CCDC169, PRPF38A, LCP1, CTHRC1, PDE4C, ENSG00000276805, AP3S2, ENSG00000253817, PPP1R14B-AS1, AKTIP, RASAL1, RHOA, ZNF519, CCNDBP1, RGS16, ENSG00000233860, ENSG00000260209, ENSG00000257137, SELENBP1,
BIN3, TRAM2-AS1, KIF5C, MON1B, PACSIN1, PLK2, VANGL2, CLPP, CCNC, MISO1, SGPP2, ABHD8, KHDC4, PCNX3, GBX1, DLGAP1-AS3, SCUBE1, KIF13A, BLCAP, SLC38A2, UCK1, MRPS33, USP2-AS1, LINC01635, CPNE3,
SLC7A1, LARP1, NUP54, ADRA1A, UFC1, CEL, ENSG00000259577, KBTBD11-AS1, AC090115.1, LOC105370532, TUB, RB1CC1, LRRC74A, NUDT10, LNPK, LARP6, PAGR1, PPP4R4, SLC7A6, AC078802.1, TMEM229B, AXDND1, CNIH3, FGF5, MIR1258,
MORN4, TSPAN17, Telomerase-vert, ENSG00000249786, CDC123, MEAF6, PIGN, SLC29A2, RPS11, QTGAL, LINC02893, SLC6A8, UBTD1, ST6GALNAC3, SIRT7, BUB3, RAET1K, FAM81B, AC022509.3, SYNJ1, LHX6, PGAP2, EBF2, CORO6, TTC5,
TMEM63A, TNIK, ZMYM2, RNVU1-3, OSBPL10, PPL, EZH2, ENSG00000266473, PROM1, IL12A, TPRN, APOD, CHEK2, PPP1R14C, LRRC25, IFI6, GREB1L-DT, ABHD11, FZD8, MYBPC1, ENSG00000204685, EMP1, DHFR2, SYNGR2, COL1A1,
IRAK4, GTF2I, CCDC160, PRKRIP1, LUCAT1, SRD5A1, ENSG00000197943, SHQ1, ENSG00000279407, ELP6, AHCYL1, PPP2R1B, THBS3-AS1, SAMM50, LPAR2, ENSG00000283430, GALNT7-DT, PCLAF, AC087164.1, SFN, IL6ST-DT, PDCD6IP-DT, PCBP1-AS1, AC011005.4, ZNF581,
SDF2L1, ENSG00000231909, BHLHE40, RAB4B, ARHGAP42, CCPG1, AL121829.2, CYB5D2, KLHL12, LOC124900217, TMEM121, PDE4D, ARHGAP29-AS1, RNY4, SELENOT, HMCES, GLRX2, IER5, ENSG00000279865, TUBB2B, STYXL2, ABRACL, ADGRE3, TET2, PPP1R26,
EIF2A, EML6, MAP3K1, ENSG00000269107, MIR6783, PTGES3L, ENSG00000232117, ADD1, PCDH15, ZNF426-DT, SVOP, CIDEB, ENSG00000269352, USP27X-DT, B4GALT2, SDHAF1, CCDC18, EME1, AC068418.1, ENSG00000283151, TIMP3, ZNF805, TIMM13, AAMP, CEP295NL,
DRC4, IL18R1, ITPRIPL2, PLCXD2, PTPRD-AS1, DPY19L2P1, SYBU, AC020659.2, ADAMTS18, WDR75, AL359317.1, ARHGAP31-AS1, RNU7-19P, ZC3HC1, AC091062.1, KAT2B, NDUFS7, LCLAT1, CACNA1D, AKAP9, TCHP, SLF2, ENSG00000279212, CBARP, AP003064.2,
OTULINL, ENSG00000230084, LINC00863, KLHL32, IFI27, ENSG00000228393, ENSG00000181135, AL356019.1, CA5B, GBA1, HIVEP3, SSRP1, WNT5B, LOC124901525, JRK, DYNLL1, EFR3B, ENSG00000259316, P4HB, LIMK2, CTCFL, FBXL14, ENSG00000260247, SYNE2, CD177,
LDLRAD3, LTO1, MDM2, AL161756.1, ENSG00000280571, RALGPS1, Z99943.1, MED20, CMC4, LINC00908, MIR4715, CASTOR2, ENSG00000272969, LINC01451, PAIP1, ENSG00000111850, PTPRD, AC091133.3, TXNRD1, EPHB3, EEF1AKMT2, FAM53A, PARP3, ENSG00000277524, AL033381.1,
PHAX, PPIA, TRIM59, PPIB, LGALS7B, 5S_rRNA, UFSP1, AGPS-DT, MIR762HG, NUDT11, EP300-AS1, USP34-DT, LRRC46, PUS1, GRHPR, KCNH2, SEPTIN11, TP53I11, AC007601.2, NFAT5, CDC42EP2, LCIIAR, ENSG00000235647, GALNT18-AS1, TRIOBP,
TPSP1, PTGR1, AC067750.1, SRCIN1, SPATA18, RIMS2, ENSG00000275645, FAM117B, CCN5, FLT3, ENSG00000234323, AC026124.2, AC079305.3, LGALS3, USP7-AS1, SUGT1P4-STRA6LP, ENSG00000254286, PCBP1, CCZ1P1, LINC02029, LOC100131496, INPP5J, BAD, SAV1, GPR27,
NUMA1, OSCP1, EPS15, CYBRD1, AP4B1, ADCY5, RPS6, CTNND2, ATG16L2, PGS1, AC002368.1, TBC1D10A, ELN-AS1, PTCH1, MFAP2, SEC61G-DT, DTNA, TBC1D19, LINC00680, TSC1, HCRTR1, ENAH, LINC02249, CYP2E1, CPT1C,
TMEM141, PKD2L2, ENSG00000267530, WWC2, ENSG00000224415, H1-2, PSMD10, NAGA, STX5, IFRD1, CATSPER2P1, PSMD7, NSG2, RPS27L, TMCC1-DT, CHID1, USPL1, PTGDS, ENSG00000260469, SPIN3, ENSG00000271474, ZFP28, NANOS1, ENSG00000250159, PGAP4,
ACRBP, AC107294.1, NAALAD2, ZNF865, GRIN3B, ANKRD42, SCN1B, RBM43, CLVS2, SCIRT, BOLA3, CDCP2, TBX4, FBXO21, KCTD3, ENSG00000229582, CST9, FAM131B-AS2, RPS27, BTD, MTA3, PLK3, RPL29, ZFP14, ENSG00000282728,
ZBTB16, AC008438.2, USP40, USP45, HHATL, GIT1, AC138932.2, RHPN1-AS1, NOL4, DENND3, RHOQ, SEC14L3, ALOX12, NELL1, FAM151B-DT, FYTTD1, SMOX, MAPK6-DT, AC005972.1, RN7SL612P, PLCD3, AP001469.1, TNIP1, RNU6-927P, FER1L5,
SCDAL, MIR4726, CNOT11, MISP3, RPAIN, PAOX, SLC12A2-DT, ZNF738, ENSG00000248996, SRSF6, C12orf42, AC098850.2, TMEM185A, SNORD60, GJC2, CARMIL1, TSSC4, SHISA2, ZNF398, NAA40, FKBPL, CD99P1, ENSG00000260007, CTDNEP1, RPL15,
SCYL2, SCAF11, EFCAB7, FEM1A, TBC1D8B, BMP1, ZNF471, ENSG00000272259, PGAM1P5, SOAT1, AC067930.1, ENSG00000267733, REX1BD, NFU1, TPGS2, AFG1L, ENSG00000261487, HSD17B12, ENSG00000215483, WDR93, ZNF518B, EIF4A2, USP38, GLUD1, GNG2,
AC067751.1, TULP3, GUCY1A1, BCL9L, FOXO4, ABHD17A, LINC02608, CNST, NR0B1, SMAD5, CIART, TFDP2, AC118755.2, ECE1, RN7SL668P, BTNL12P, ANP32B, ENSG00000270761, NRBP1, AL022341.2, RTL8C, HOXA11-AS, DPY19L3, HACD2, STK11IP,
L34079.2, SOCS2-AS1, ENSG00000237663, TBC1D17, DNAAF8, CHRNA3, IL20RA, ATP1B3, PDGFRA, ENPP5, SCARNA17, AKR1D1, GLRX5, AFF3, THG1L, ANKRD24, ZMAT3, AJ003147.1, GLOD4, AC004825.2, ST18, EEF1AKMT3, NFKBIL1, MZB1, AL645608.8,
TMEM242, FAM193B, CUL4A, AC022509.4, GAL3ST1, PRMT9, ECI1, CELF5, ENSG00000224318, RN7SL2, BRIX1, CH25H, AL139412.1, SMAD7, MRPS31, ZNF107, LYRM7, CDC42EP3, EMC4, AC008115.1, PTK7, PIGQ, LNCATV, TXN2, PHF6,
SLC35F6, LY6D, SAMD12, VTRNA1-2, XPO6, LHFPL3, SLC46A1, AC006538.1, UGCG, ARHGAP26, LMO1, POLE4, GSTM3, ZNRF2, DNAAF6, MTMR4, SNX8, SMARCD1, RMRP, ZAR1L, NALF1, TUBA1C, SLC33A2, LOC124900339, LSM3,
SSNA1, ENSG00000223768, OTX1, ANKRD13C-DT, EMC1, LRRD1, ENSG00000239969, GNA15-DT, PALB2, MANSC4, COX14, ZFPL1, DDAH2, ALG9, OSMR, ZNF774, AC092295.1, OXSM, AC092720.1, CYRIA, LINC02593, AC106874.1, CRIPTO, KCTD5, SP110,
RPL23AP79, NTRK2, RPS5, ITPR1-DT, ENSG00000279227, UROS, C1QL2, GPT, COXFA4L2, ABL1, MSRB1, RCBTB1, RXYLT1, FOSB, NAB2, ARHGEF4, SBK2, PLCD1, SLX4IP, RNF31, ENSG00000224497, PNN, ENSG00000234685, CEP70, LURAP1L,
SLC45A4, UBFD1, CBX3P2, SERPINI1, ERLN, ACE, BCAS4, RAP2A, TEX29, ARNT, PCOLCE, DCAKD, NMNAT3, ENSG00000236790, PDIA4, SRD5A2, KIF2C, RALGAPA2, ANKRD22, AK8, PSME1, ENSG00000226510, EFHD1, ENSG00000254860, SPECC1L,
YBEY, AC005606.2, FHOD1, WNT8A, VAMP1, TSPAN6, HAPSTR2, CAPN5, ENSG00000280303, ACTN4, RNU6-2, TTC39C, IFT52, PACRG, PARVG, LOC124904048, NMU, CIDECP1, SULF2, MUC12, AC006483.2, TMEM126B, THUMPD1, PRDM16-DT, NT5C3B,
ENSG00000259232, ENSG00000280440, NUCKS1, MPRIP, TIPE3, METTL17, MYO19, MME, ZNFX1, ENSG00000248821, SBNO1, ENSG00000236643, SATB1, CNTN1, RCL1, HECA, ENSG00000236591, VSTM2A, DDX11, NOTCH2P1, ENSG00000269954, KIAA0040, S100A13, LINC03016, GET1,
GINM1, REL, UBE2W, NUP37, ENSG00000267475, ENTREP3, FADD, ATXN7L1, AL592071.1, NAMPT, PGBD5, DCHS2, NRSN2-AS1, TPM1, RAB5B, SLC35B4, GNG13, ASB13, ADA, ENSG00000275613, ENSG00000223774, DYNC1H1, DCAF7, RFX1, SLC16A13,
IGSF8, TEPSIN, TMEM200C, RPP40, ENSG00000254699, AC243571.2, FAM81A, IRF2BPL, NUDT18, IGHMBP2, TRIM67, FGF13-AS1, RNF214, AC068473.5, CNOT8, NEDD4, SNORD26, SLC16A2, SDF2, UBXN4, RNU7-56P, LAMB1, CASP6, FZD4-DT, MSANTD4,
TMUB1, MIR4734, NUDT22, PRR14L, BTG3-AS1, NCBP2AS2, ACOX3, TENT2, ASAH1, TBC1D9B, E2F6, AL590867.1, LINC02212, INTS6-AS1, UPF3B, DAP, TRAIP, AC103925.1, SCD5, RPF2, ACTN2, IQSEC2, USP34, RSRP1, PAN3,
PICALM, CPSF7, LINGO1, MYH9, EMG1-1, CCL2, IL10RB, SLC60A1, ENSG00000256248, POT1, EIF4A1, YWHAZ, CDKN2A, SNRPE, LINC01124, EXTL2, NOC4L, COPE, EPHA4, DLX4, STXBP5-AS1, SECISBP2L, TTC38, NHERF1, LOC115308161,
ID3, VPS4A, KAT14, ENSG00000226191, MYBL1, ENSG00000267618, PIGU, ENSG00000281126, C14orf119, ENSG00000279610, VTI1A, ENSG00000258399, ENSG00000105793, SUPT20H, AC027644.3, ENSG00000267432, HYAL2, RRAGC, PSMD13, TBCA, WT1, ENSG00000253819, URGCP-MRPS24, POLG, ABCD4,
NCAPH, TSPAN12, GALNT1, GDNF, AL139286.2, DICER1, LOC105374428, BCKDHB, ENSG00000260584, MEIS3, GPAM, SESN1, CYB561, CLIP4, FLJ46284, TTC19, ACTB, EFHB, HUWE1, ZFAND6, CLPX, GOLM2, MTIF3, DDX51, CSAD,
DOCK6, ENSG00000271269, EBLN3P, VBP1, MOCOS, HMMR, FASTK, RAD51AP1, ENSG00000224467, TEX22, DNAJC9, PKP4, TMEM14A, TIFA, ZNF71, AP003419.2, BUD13-DT, EHD2, INF2, SLC35E4, ZNF414, IFT122, NPL, ATP5MF-PTCD1, CFAP97,
FLNA, AC090607.5, PRMT3, ALDH1A3, AC108002.1, NPRL2, PLAT, BRD9, CD70, NUP188, CTDP1, MARCHF4, LINC02846, KCNN2, SNORA17A, SLCO2B1, ANP32A, PBDC1, ENSG00000226200, ARHGEF7, NEUROG1, RNASET2, ENSG00000240875, HEATR5A, UNC93B8,
PDCL, SRCAP-AS1, LINC02688, TMSB15B, CCDC7, MMACHC, FBXL18, SNX15, HOXA1, KIF26B-AS1, AL137078.2, SH2D5, B3GALT6, PER3, ETS1, CCDC110, EMP3, DGKH, JADE1, ANAPC11, JAG1, AC005625.1, MTPN, MT-ND4, CXCR2,
WAC, EAF1, ATAT1, ZNF362, SLCO4A1, PSG11, ENSG00000279539, GATB, RPL8, IKBKB, SLC12A5-AS1, NUDT17, HEATR5A-DT, CCDC97, MIR378A, ENSG00000224535, CCNO-DT, ENSG00000267287, ENSG00000246323, CALU, DOCK3, CFAP20DC, AC005520.5, TUBB, CRACR2B,
SYNE3-AS1, OAZ3, CCDC77, RECK, ATP11A, ENSG00000178882, CAMSAP1, CXCL3, PPP2R2D, MTERF1, GAD1, AC137590.2, B3GNT5, RRP1, PIPOX, RN7SL665P, UNC119, GMPPB, MOGS, KEAP1, HOXB7, LOC105372295, LOC105372480, VTN, KCTD17,
CDK3, DDX24, SPTBN4, ENSG00000271198, SACM1L, PRSS2, CEROX1, HDAC11, ZNF341, ENSG00000235058, TWF2, SOX7, LRIF1, SYNRG, TMEM138, TTLL10-AS1, TEX44, ENSG00000279136, DPY19L2P4, ACTR2, UTP14A, CDK5R1, PRICKLE2-AS3, ZBED3, SEC62,
UBE2E1, ENSG00000256164, WWC1, ATE1, ZNF268, SH3PXD2A, SMNDC1, KLC3, STK35, ENSG00000250770, CPS1, ALKAL2, BEST3, ENTREP2, COL4A4, TEDC1, RYR3-DT, ENSG00000228839, LRWD1, CR1L, MAP7D1, POMT1, THADA, ENSG00000259943, TEX26-AS2,
DNMT3A, KCTD15, GSKIP, LINC03126, USP42, NRG4, CPLANE2, PPT1, PIK3R2, AL391069.3, ENSG00000213904, RERE, TWF1, SUSD4, PIGX, GATA3, GANC, EOLA2, PDCD7, RPS24, LOC401442, IL13RA1, WFDC21P, LOC102724135, AS3MT,
AL359182.1, SYT17, KCNJ11, CASP9, ANKS1B, UBOX5-AS1, SLC35B1, AC087752.3, CDH3, COPB1, PALM3, INTU, COMMD9, HSDL2, LRP1B, PLSCR4, CASD1, ALDH2, FAM13C, TBC1D8, PVALB, PAF1, ENSG00000274259, SUGT1P3, ACADL,
NCKAP5-AS2, THOC7, ENSG00000256742, ASPSCR1, LRIG1, PFN4, ENTPD2, ELOVL4, PPP1R3B, AL132711.1, ENSG00000251309, SNAPIN, PALLD, METTL16, ENSG00000224786, P4HA2, GALK1, ENSG00000245694, TESK1, AC105020.2, ENSG00000262920, LOC101927572, CBX7, MIR7845, DYNC2I2,
NHLRC3, ENSG00000225401, INTS6L, AC007663.3, ITGA8, TMEM97, ENSG00000111780, MYG1, MIR31HG, ENSG00000258018, CCDC157, ENSG00000256196, MIR4522, PCF11, SH2B3, SDF4, YWHAB, ENSG00000237352, CXXC5-AS1, ZNF488, RN7SL633P, ICAM1, SLC4A1AP, ENSG00000257818, HINT2,
NDUFA2, EYA3, SP1, SPATA6L, EFCAB11, EYA1, CISD2, AL121987.1, BCAT2, ENSG00000280229, LINC02800, PLEKHN1, MIR1293, S100A11, ETV6, MATR3, ENSG00000260572, INPP5A, PRTG, SMPD4, YBX2, C8orf33, BRCC3, MOSMO, ZNF367,
ZCCHC9, ENSG00000233307, RPE, MYEF2, FAM177B, MIR548AU, ENSG00000278998, ENSG00000282827, PRDX3, AC073508.3, ERF, PIANP, ENSG00000260565, COPS7A, NRIP1, SMPD2, MBTPS2, LINC03146, NSMCE4A, RRAGC-DT, MKS1, MIR6080, RTKN2, VPS11, YAF2,
AC100871.2, STAU1, GAL3ST4, MAL, TTC22, AL132796.2, CFAP68, MAP1A, ACIN1, LYL1, AC026471.4, RARS2, ECEL1, TTLL12, CAMKK1, RN7SL70P, EXOSC3, ARPC3, AC004080.2, FAM135A, SRPK3, KRTAP10-2, SLC2A1, TBC1D2B, SLC12A4,
CEBPB, ENSG00000235214, AL020997.2, TLE1, MIA3, TRMT5, ENSG00000228293, AC051619.4, MIR4288, OR1X1P, RAG2, GPX8, BCLAF1, FMO5, FIBCD1, LRFN2, TECR, STEAP1, ELMOD1, PARGP1, AC093152.1, MIR3180-4, ENSG00000280161, CEP164P1, BEX4,
PGBD1, IGDCC3, FGF1, SOX9-AS1, CIITA, SYT5, ENSG00000279425, RAB18, MIR4799, SP4, LRRFIP2, PNMA1, ALG6, CALB2, UBE2E2, NLRP1, PPARA, STAT2, ABCC4, GPX1, UBE2F, PTEN, MADD, PDCD5, DKKL1,
ENSG00000262810, ZDHHC8, ENSG00000188365, RAB9A, SFT2D3, PSG4, CLDN2, CTNNBIP1, DEDD, PFN2, WDR77, SMIM14, CERT1, CETN3, TMEM33, ENSG00000130703, SGK2, LRFN3, AC008406.3, GIHCG, UBE2T, AC099684.3, ZNF32, ENSG00000258592, AL359397.1,
ENSG00000261717, AP001469.3, ENSG00000280987, ST6GAL2, UTS2, HBA1, PCOLCE-AS1, EIF2AK3-DT, ODAD1, MAZ, RASGRP3, MIAT, MIR6821, TUBGCP5, SNHG1, AC034198.2, COL9A2, LMBR1, CENPO, ENSG00000231292, MAP2K5-DT, PGM1, PSMA2P3, PCDHB14, TXNL1,
ENSG00000233225, PIBF1, CROCC, AMER2, ENSG00000235189, CENPT, AGXT, ENSG00000261227, PITPNA, ENSG00000234476, AATF, LOC388282, SACS, RPS14, GDF15, STX1B, ATP6V1D, LOC105372753, MIR7-3HG, PLPPR2, ARHGEF26-AS1, RP1, API5, HECW2, COX15,
C9orf40, ENSG00000255267, QTRT2, FKBP1B, KDM2B, ENSG00000214106, PRR14, EMC3, HERPUD2-AS1, SLC39A1, KICS2, ENSG00000260057, SLCO2A1, GTPBP1, ENSG00000259342, CERCAM, ENSG00000260924, ZBTB38, HDAC3, ALG12, PRRC2B, LOC105370906, ENTPD3-AS1, RNMT, TM9SF3,
USP27X, ENSG00000257052, ENSG00000279631, SAMD3, C2orf42, CEP85, UPK2, IGLJ7, ERICH6B, VIRMA-DT, SAT1, SNX5, CREB1, CHAMP1, GNPAT, DBP, ECI2-DT, AC027682.6, APBA2, PKN3, FAM133GP, SSBP3, MAN2C1, BICD1, ADM5,
ZNF229, UBE2J2, MIDEAS-AS1, GABRQ, KIF27, AP3M2, AL031432.3, HMGXB4, ENSG00000270842, JARID2-AS1, WASHC2A, BSND, N4BP2, ZNF443, SRP14-DT, IQCE, ENSG00000177822, FAM120C, TTLL13, CEP152, LRRC37A11P, TMEM147-AS1, MIP, HELZ, RPL23AP5

Factor: GLIS1 (GLIS family zinc finger 1)
